Scc2-Scc4 cohesin loading complex
Saccharomyces cerevisiae S288C, Gene Ontology annotations

A eukaryotically conserved heterodimeric protein complex (comprising adherin and the chromatid cohesion factor MAU2/Scc4/Ssl3) required for the loading of a cohesin, complex onto DNA.

Identifier: GO:0090694
Synonyms: Mis4-Ssl3 cohesin loading complex
Parent terms: is a SMC loading complex
Aspect: cellular component
Evidence codes: IBA biological aspect of ancestor

Genes annotated directly (1):
- SCC2 (cohesin-loading factor complex subunit SCC2): part of, IBA
